DGIdb Drug Targets 2026
Organism: Homo sapiens
Source: Harmonizome
Sets of proteins targeted by drugs by data aggregation

## DNA INTERCALATING AGENT
Genes: HMGB1

## COAGULATION FACTOR IX (RECOMBINANT), GLYCOPEGYLATED
Genes: F9

## TTP889
Genes: F9

## PHENMETRAZINE
Genes: SLC6A3, SLC6A2

## INCB13739
Genes: SLC25A3, HSD11B1

## DEXTROTHYROXINE SODIUM
Genes: THRA, THRB

## COMPOUND 2 [PMID: 28621538]
Genes: CFD

## PRAZIQUANTEL
A pyrazinoisoquinoline that has formula C19H24N2O2. (Chemical Entities of Biological Interest Ontology, CHEBI_45267)
Genes: HPGDS, CYP2C19, CYP2C9, CYP1A2, CYP3A4

## PSB-12054
Genes: P2RX4

## GNRH III
Genes: GNRHR

## [18F]FEPPG
Genes: SLC15A2, SLC15A1

## SULFAMETHOXAZOLE / TRIMETHOPRIM
Genes: HLA-C, HLA-B, GSTM1, HLA-A, KCNE1

## COMPOUND 68 [PMID: 24900699]
Genes: DYRK1B, DYRK1A

## T1117
Genes: GPR55

## GDC-0214
Genes: JAK1, TYK2, JAK3, JAK2

## MITAPIVAT SULFATE
Genes: PKLR

## COMPOUND 16 [PMID: 31498617]
Genes: MRGPRX1, OPRD1, OPRK1, OPRM1

## 12A-HYDROXY-5-DEOXYDEHYDROMUNDUSERONE
Genes: HSD17B10, MAPT, CYP3A4

## 2-AMINO-4-METHYLPYRIDINE
Genes: NOS2

## ACTH-(11-24)
Genes: MC2R

## CARPHENAZINE
A propanone that has formula C24H31N3O2S. (Chemical Entities of Biological Interest Ontology, CHEBI_51235)
Genes: DRD5, DRD2, DRD1, GMNN

## SUFENTANIL CITRATE
Genes: PLIN1, OPRM1, KDM4A, NFE2L2

## [11C]XANOMELINE
Genes: CHRM1

## N-[6-(4-CHLOROPHENYL)-7-(2,4-DICHLOROPHENYL)-2,2-DIMETHYL-3,4-DIHYDRO-2H-PYRANO[2,3-B]PYRIDINE-4-YL]-4,4,4-TRIFLUORO-3-HYDROXYBUTANAMIDE (DIASTEREOMERIC MIX)
Genes: CNR2, CNR1

## VARENICLINE TARTRATE
Genes: CHRNB2, CHRNA4

## CORTICOTROPIN-RELEASING FACTOR
Genes: CRHR2, CRHR1

## PF3845
Genes: FAAH

## COMPOUND 31 [PMID: 24809814]
Genes: SGPL1

## COMPOUND 23N [PMID: 24900877]
Genes: DGAT1

## AMG-837
Genes: FFAR1

